# Generalized resistance to thyroid hormone

Organism: Homo sapiens
Source: Enrichr library Rare Diseases GeneRIF Gene Lists
Set type: genes associated with a disease
Resource: https://www.ncbi.nlm.nih.gov/gene/about-generif

Genes (24):
ABCB4, AMY1A, DIO2, GNAS, GNRHR, INS, LEP, LEPR, MYL4, NCOR1, NCOR2, PDE4D, PIK3CA, PPARA, PPARG, PRKAR1A, RXRG, SHBG, STC1, THRA, THRB, TRH, TSHR, ZNF764
